# malate-aspartate shuttle

Organism: Rattus norvegicus
Source: Gene Ontology annotations
Aspect: biological process
Evidence codes: IBA biological aspect of ancestor; IDA direct assay; IEA electronic annotation; ISO sequence orthology

The process of transferring reducing equivalents from NADH in the cytosol to the mitochondria via malate. Cytosolic aspartate aminotransferase converts aspartate to oxaloacetate, and cytosolic malate dehydrogenase uses NADH to convert oxaloacetate to malate in the cytosol; the malate-alpha-ketoglutarate carrier then transports the malate into the mitochondria where mitochondrial malate dehydrogenase uses NAD to convert malate back to oxaloacetate; the electrons on the reduced NADH are then available for use in the electron transport chain; mitochondrial aspartate aminotransferase converts oxaloacetate to aspartate, and the glutamate-aspartate carrier transports the aspartate back to the cytosol to complete the cycle.

Genes annotated directly (10):
- Got2 (glutamic-oxaloacetic transaminase 2): involved in, ISO
- Slc25a13 (solute carrier family 25 member 13): acts upstream of or within, ISO | involved in, IBA; IEA; ISO
- Slc25a22 (solute carrier family 25 member 22): involved in, IBA
- Slc25a18 (solute carrier family 25 member 18): involved in, IBA
- Slc25a12 (solute carrier family 25 member 12): acts upstream of or within, ISO | involved in, IBA; ISO
- Got1 (glutamic-oxaloacetic transaminase 1): involved in, IEA; ISO
- Slc25a11 (solute carrier family 25 member 11): involved in, ISO
- Slc1a3 (solute carrier family 1 member 3): involved in, IDA PMID:15242733
- Mdh2 (malate dehydrogenase 2): involved in, IEA; ISO
- Mdh1 (malate dehydrogenase 1): involved in, IBA; ISO

Identifier: GO:0043490
Synonyms: malate aspartate shuttle; malate/aspartate shuttle; malate:aspartate shuttle
Parent terms: is a NAD+ metabolic process
